Structure: medulla intrinsic neuron Mi10b
Species: Drosophila melanogaster
Database: Alliance of Genome Resources curated wild-type expression
Description: Medulla intrinsic neuron with arborizations in medulla layers M1, M2, M4-M10 (Hasegawa et al., 2011).
Identifier: FBbt:00110070
Synonyms: medullary intrinsic neuron Mi10b; Mi10b
Parent terms: is a medulla intrinsic columnar neuron

Genes expressed here (2):
- ct (cut): (adult stage, immunohistochemistry) PMID:21303851
- vvl (ventral veins lacking): (adult stage, in situ reporter) PMID:21303851
